Transcription factor: KCNIP3 (potassium voltage-gated channel interacting protein 3)
Species: Homo sapiens
Database: TFLink, small-scale evidence

Targets (3):
- GCM1 (GCM transcription factor 1): inferred by curator [TRRUST]; PMID 29087512, 23300953
- SLC8A3 (solute carrier family 8 member A3): inferred by curator [TRRUST]; PMID 16306395, 29087512
- TG (thyroglobulin): inferred by curator [TRRUST]; PMID 15181011, 29087512
